# Er membrane protein complex emc2a variant (EMC)

Organism: Drosophila melanogaster
Source: FlyBase gene groups

Members (9):
- EMC1 (ER membrane protein complex subunit 1)
- EMC10 (ER membrane protein complex subunit 10)
- EMC2A (ER membrane protein complex subunit 2A)
- EMC3 (ER membrane protein complex subunit 3)
- EMC4 (ER membrane protein complex subunit 4)
- EMC5 (ER membrane protein complex subunit 5)
- EMC6 (ER membrane protein complex subunit 6)
- EMC7 (ER membrane protein complex subunit 7)
- EMC8-9 (ER membrane protein complex subunit 8/9)

Identifier: FBgg0001289
Parent terms: subgroup of Er membrane protein complexes (EMPC)
